# gonad displaced

Organism: Caenorhabditis elegans
Source: WormBase phenotype annotations

The specialized tissue of the reproductive tract that produces gamete is shifted from its customary place as defined by control.

Genes whose perturbation gives this phenotype (7):
- cki-1 (Cyclin-dependent kinase inhibitor 1): (RNAi) WBPaper00006209
- dig-1 (Mesocentin): (allele) WB:WBVar00090123
- lin-12 (lin-12/Notch intracellular domain): (RNAi) WBPaper00004315
- pyp-1 (Inorganic pyrophosphatase 1): (RNAi) WBPaper00034672
- snr-2 (putative small nuclear ribonucleoprotein-associated protein B): (RNAi) WBPaper00034672
- srpa-72 (Signal recognition particle subunit SRP72): (RNAi) WBPaper00034672
- ten-1 (EGF-like domain-containing protein;Teneurin-1;Tox-GHH domain-containing protein): (allele) WBPaper00032026

Identifier: WBPhenotype:0000667
Parent terms: is a somatic gonad morphology variant
